Organism: Homo sapiens
Source: DrugCentral

Targets (5):
- HTR7 (5-hydroxytryptamine receptor 7): pKi 8.67; gpcr
- HTR2B (5-hydroxytryptamine receptor 2B): pEC50 9; gpcr
- HTR1A (5-hydroxytryptamine receptor 1A): pKi 9.04; gpcr
- HTR2A (5-hydroxytryptamine receptor 2A): pEC50 6.89; gpcr
- HTR2C (5-hydroxytryptamine receptor 2C): pEC50 9.74; gpcr

Compound: oxitriptan
